Organism: Mus musculus
Source: Gene Ontology annotations
Aspect: cellular component
Evidence codes: IEA electronic annotation; ISO sequence orthology; ISS sequence or structural similarity

Genes annotated directly (5):
- Kdelr1 (KDEL (Lys-Asp-Glu-Leu) endoplasmic reticulum protein retention receptor 1): colocalizes with, IEA; ISO | located in, IEA
- Vma12 (vacuolar ATPase assembly factor VMA12): located in, ISS; IEA; ISO
- Kdelr3 (KDEL (Lys-Asp-Glu-Leu) endoplasmic reticulum protein retention receptor 3): colocalizes with, ISS; IEA; ISO | located in, IEA
- Kdelr2 (KDEL (Lys-Asp-Glu-Leu) endoplasmic reticulum protein retention receptor 2): colocalizes with, ISS; IEA; ISO | located in, IEA
- Golga5 (golgin A5): located in, ISO

Genes annotated directly: located in, IEA (12):
Arcn1, Copa, Copb1, Copb2, Cope, Copg1, Copg2, Copz1, Copz2, Tmed2, Tmed3, Tmed7

Further genes annotated to more specific terms (2):
- Dipk2a (divergent protein kinase domain 2A)
- Scyl1 (SCY1-like 1 (S. cerevisiae))

GO term: COPI-coated vesicle membrane
The lipid bilayer surrounding a COPI-coated vesicle.
Identifier: GO:0030663
Synonyms: COPI coated vesicle membrane
Parent terms: is a Golgi-associated vesicle membrane; is a coated vesicle membrane; part of COPI-coated vesicle
Child terms with annotated genes: COPI vesicle coat (12)
